Organism: Homo sapiens
Source: GenCC gene-disease validity submissions

Genes (1):
- KMT2D (lysine methyltransferase 2D): strong (autosomal dominant, Labcorp Genetics (formerly Invitae)) PMID:31949313

Disease: branchial arch abnormalities, choanal atresia, athelia, hearing loss, and hypothyroidism syndrome
Identifier: MONDO:0859345
